# oxaloacetate(2-) transmembrane transport

Organism: Rattus norvegicus
Source: Gene Ontology annotations
Aspect: biological process
Evidence codes: IEA electronic annotation

The directed movement of oxaloacetate(2-) across a membrane.

Genes annotated directly (2):
- Slc25a10 (solute carrier family 25 member 10): involved in, IEA
- Ucp2 (uncoupling protein 2): involved in, IEA

Identifier: GO:1902356
Parent terms: is a oxaloacetate transport; is a carboxylic acid transmembrane transport
